GO term: negative regulation of nitric oxide biosynthetic process
Species: Homo sapiens
Database: Gene Ontology annotations
Description: Any process that stops, prevents, or reduces the frequency, rate or extent of the chemical reactions and pathways resulting in the formation of nitric oxide.
Identifier: GO:0045019
Synonyms: down regulation of nitric oxide biosynthetic process; down-regulation of nitric oxide biosynthetic process; downregulation of nitric oxide biosynthetic process; negative regulation of nitric oxide anabolism; negative regulation of nitric oxide biosynthesis; negative regulation of nitric oxide formation
Parent terms: is a negative regulation of biosynthetic process; is a regulation of nitric oxide biosynthetic process
Regulates: negatively regulates nitric oxide biosynthetic process
Aspect: biological process
Evidence codes: IDA direct assay; IEA electronic annotation; IMP mutant phenotype; ISS sequence or structural similarity

Genes annotated directly (14):
- IL10 (interleukin 10): involved in, IEA
- KHSRP (KH-type splicing regulatory protein): involved in, IDA PMID:16126846
- TSPO (translocator protein): involved in, IEA
- CAV1 (caveolin 1): involved in, ISS
- ZC3H12A (zinc finger CCCH-type containing 12A): acts upstream of, IDA PMID:18178554 | involved in, IEA
- OPRM1 (opioid receptor mu 1): involved in, IDA PMID:20525224
- ATP2B4 (ATPase plasma membrane Ca2+ transporting 4): involved in, IDA PMID:11591728; IDA (part of negative regulation of the force of heart contraction; part of negative regulation of adenylate cyclase-activating adrenergic receptor signaling pathway) PMID:17242280; IDA (occurs in heart) PMID:19278978
- PTGIS (prostaglandin I2 synthase): involved in, IDA PMID:20159982
- SIGMAR1 (sigma receptor chaperone 1): involved in, IEA
- MIR92A1 (microRNA 92a-1): acts upstream of, IMP (occurs in blood vessel endothelial cell) PMID:21768538
- GLA (galactosidase alpha): involved in, ISS
- ROCK2 (Rho associated coiled-coil containing protein kinase 2): involved in, IMP (occurs in brain microvascular endothelial cell) PMID:29353861; ISS (part of response to ischemia; occurs in brain microvascular endothelial cell; occurs in cerebral cortex; occurs in cardiac endothelial cell)
- MIR199A1 (microRNA 199a-1): involved in, IMP (occurs in smooth muscle cell; occurs in pulmonary artery; occurs in endothelial cell; occurs in pulmonary artery) PMID:27038547
- SIRPA (signal regulatory protein alpha): involved in, ISS (occurs in macrophage; part of cellular response to lipopolysaccharide)
